Set: E2F
Organism: Homo sapiens
Source: Harmonizome dataset MotifMap Predicted Transcription Factor Targets
Set type: transcription factor
Association: target gene-transcription factor associations predicted using known transcription factor binding site motifs
Measurement: association by computational motif search

Genes (122):
- ABHD10 (abhydrolase domain containing 10, depalmitoylase)
- APOLD1 (apolipoprotein L domain containing 1)
- APOM (apolipoprotein M)
- ARHGAP11A (Rho GTPase activating protein 11A)
- ARHGAP11B (Rho GTPase activating protein 11B)
- ARID4A (AT-rich interaction domain 4A)
- ARID5B (AT-rich interaction domain 5B)
- ATAD5 (ATPase family AAA domain containing 5)
- ATF3 (activating transcription factor 3)
- CA11 (carbonic anhydrase 11 (inactive))
- CABP1 (calcium binding protein 1)
- CASP8AP2 (caspase 8 associated protein 2)
- CDC6 (cell division cycle 6)
- CDCA7 (cell division cycle associated 7)
- CDK13 (cyclin dependent kinase 13)
- CDK14 (cyclin dependent kinase 14)
- CDKN1A (cyclin dependent kinase inhibitor 1A)
- CDT1 (chromatin licensing and DNA replication factor 1)
- CEP57 (centrosomal protein 57)
- CHAF1A (chromatin assembly factor 1 subunit A)
- COX8A (cytochrome c oxidase subunit 8A)
- CTDSPL2 (CTD small phosphatase like 2)
- DDX47 (DEAD-box helicase 47)
- DMC1 (DNA meiotic recombinase 1)
- DMRT1 (doublesex and mab-3 related transcription factor 1)
- DMTF1 (cyclin D binding myb like transcription factor 1)
- DNAJC5G (DnaJ heat shock protein family (Hsp40) member C5 gamma)
- DPYSL2 (dihydropyrimidinase like 2)
- E2F3 (E2F transcription factor 3)
- EBF2 (EBF transcription factor 2)
- ELAVL4 (ELAV like RNA binding protein 4)
- EMSY (EMSY transcriptional repressor, BRCA2 interacting)
- ERBIN (erbb2 interacting protein)
- FOXP4 (forkhead box P4)
- GAB1 (GRB2 associated binding protein 1)
- GABPB2 (GA binding protein transcription factor subunit beta 2)
- GAPDH (glyceraldehyde-3-phosphate dehydrogenase)
- GEN1 (GEN1 structure-specific endonuclease)
- GINS1 (GINS complex subunit 1)
- GLI2 (GLI family zinc finger 2)
- GMNN (geminin DNA replication inhibitor)
- GNAS (GNAS complex locus)
- GRM1 (glutamate metabotropic receptor 1)
- H2AC11 (H2A clustered histone 11)
- H2AC12 (H2A clustered histone 12)
- H2AC16 (H2A clustered histone 16)
- H2BC14 (H2B clustered histone 14)
- H2BC17 (H2B clustered histone 17)
- H3C10 (H3 clustered histone 10)
- HELLS (helicase, lymphoid specific)
- HMX3 (H6 family homeobox 3)
- HS6ST3 (heparan sulfate 6-O-sulfotransferase 3)
- ID3 (inhibitor of DNA binding 3)
- ING3 (inhibitor of growth family member 3)
- ISCU (iron-sulfur cluster assembly enzyme)
- KLF5 (KLF transcription factor 5)
- KPNB1 (karyopherin subunit beta 1)
- LCOR (ligand dependent nuclear receptor corepressor)
- LINC00518 (long independently transcribed non-coding RNA 518)
- LMNB1 (lamin B1)
- LRRC36 (leucine rich repeat containing 36)
- LRRC49 (leucine rich repeat containing 49)
- LUC7L2 (LUC7 like 2, pre-mRNA splicing factor)
- MARCHF5 (membrane associated ring-CH-type finger 5)
- MAZ (MYC associated zinc finger protein)
- MCM2 (minichromosome maintenance complex component 2)
- MCM5 (minichromosome maintenance complex component 5)
- MED1 (mediator complex subunit 1)
- MFSD11 (major facilitator superfamily domain containing 11)
- MGA (MAX dimerization protein MGA)
- MIMT1 (MER1 repeat containing imprinted transcript 1)
- MND1 (meiotic nuclear divisions 1)
- MRPL18 (mitochondrial ribosomal protein L18)
- MYB (MYB proto-oncogene, transcription factor)
- MYCN (MYCN proto-oncogene, bHLH transcription factor)
- MYL12A (myosin light chain 12A)
- NASP (nuclear autoantigenic sperm protein)
- NFATC2IP (nuclear factor of activated T cells 2 interacting protein)
- NFIA (nuclear factor I A)
- NIPBL (NIPBL cohesin loading factor)
- NLGN3 (neuroligin 3)
- OGT (O-linked N-acetylglucosamine (GlcNAc) transferase)
- PAQR4 (progestin and adipoQ receptor family member 4)
- PCNA-AS1 (PCNA antisense RNA 1)
- PDE4B (phosphodiesterase 4B)
- PDPN (podoplanin)
- PIM1 (Pim-1 proto-oncogene, serine/threonine kinase)
- PODN (podocan)
- POLA1 (DNA polymerase alpha 1, catalytic subunit)
- PRMT5 (protein arginine methyltransferase 5)
- PRPS1 (phosphoribosyl pyrophosphate synthetase 1)
- PTMA (prothymosin alpha)
- RAB39A (RAB39A, member RAS oncogene family)
- RANBP1 (RAN binding protein 1)
- RARA (retinoic acid receptor alpha)
- RIBC1 (RIB43A domain with coiled-coils 1)
- ROBO1 (roundabout guidance receptor 1)
- RRM2 (ribonucleotide reductase regulatory subunit M2)
- SIK2 (salt inducible kinase 2)
- SLC25A14 (solute carrier family 25 member 14)
- SLC39A9 (solute carrier family 39 member 9)
- SMC3 (structural maintenance of chromosomes 3)
- SOX14 (SRY-box transcription factor 14)
- SOX3 (SRY-box transcription factor 3)
- ST3GAL4 (ST3 beta-galactoside alpha-2,3-sialyltransferase 4)
- STAG2 (STAG2 cohesin complex component)
- STK35 (serine/threonine kinase 35)
- STT3B (STT3 oligosaccharyltransferase complex catalytic subunit B)
- SYT7 (synaptotagmin 7)
- TANC1 (tetratricopeptide repeat, ankyrin repeat and coiled-coil containing 1)
- TENM1 (teneurin transmembrane protein 1)
- TMEM109 (transmembrane protein 109)
- TMEM187 (transmembrane protein 187)
- TMX1 (thioredoxin related transmembrane protein 1)
- UHRF1 (ubiquitin like with PHD and ring finger domains 1)
- UNG (uracil DNA glycosylase)
- WEE1 (WEE1 G2 checkpoint kinase)
- YPEL3 (yippee like 3)
- ZBTB35 (zinc finger and BTB domain containing 35)
- ZFP64 (ZFP64 zinc finger protein)
- ZNF646 (zinc finger protein 646)
- ZSWIM9 (zinc finger SWIM-type containing 9)
